Organism: Caenorhabditis elegans
Source: Alliance of Genome Resources disease annotations
Evidence codes: IEA electronic annotation

Associated genes (1):
- ndua-2 (NADH dehydrogenase): implicated via orthology, IEA based on NDUFA2 (Hsa)

Disease: nuclear type mitochondrial complex I deficiency 13
A nuclear type mitochondrial complex I deficiency that has material basis in homozygous or compound heterozygous mutation in the NDUFA2 gene on chromosome 5q31.3.
Identifier: DOID:0112076
Synonyms: MC1DN13; NDUFA2-related condition
Parent terms: is a autosomal recessive disease; is a nuclear type mitochondrial complex I deficiency
